# ZNF777 (zinc finger protein 777)

Organism: Homo sapiens
Source: ChEA3 tissue library, all tissues
Content: genes co-expressed with the factor in samples of this tissue

Co-expressed genes (300):
SCAF1, REXO1, KHSRP, U2AF2, ZNF598, UPF1, PRRC2A, ATXN2L, ZNF865, SF3A2, CARM1, HNRNPUL1, CHERP, SETD1A, PPP6R1, FBXL19, FBRS, PTBP1, ERF, PRPF19, RAB35, GNB2, MAZ, GATAD2A, TRIM28,
PHRF1, KLF16, ZNF768, BAG6, EEF2, ANAPC2, CENPB, SART1, DCAF15, NACC1, UBE2M, RAVER1, TAOK2, PTPN23, CNOT3, PRR12, IRF2BP1, ZNF787, EIF4G1, MTA1, INTS1, CLUH, KDM5C, HCFC1, DDX54,
NELFB, FBRSL1, POM121, MOGS, HIRA, CIZ1, STRN4, AP3D1, SF1, HNRNPL, XAB2, TMEM259, MYBBP1A, SLC4A2, MEPCE, SBF1, UBTF, PRKCSH, SZRD1, ATAD3A, DHX37, GSK3A, PES1, SENP3, WDR81,
CIC, SEPTIN9, RNF40, SCRIB, AKT1S1, IRAK1, CSNK1G2, EIF3B, HDGF, POLR2A, NCOR2, ANKRD52, INCENP, RPS2, LMNB2, VARS1, SUPT6H, H2AX, SYMPK, RNF187, CCAR2, LONP1, AKT1, DVL1, GCN1,
MLLT1, SF3A1, KMT2B, ATXN7L3, POLRMT, PCNX3, ZNF282, APH1A, OGFR, SRCAP, CDC34, SMG5, STK11, ZMYND19, SKI, DNM2, SMPD4, SDF4, SPINDOC, CTDNEP1, LRRC59, SUPT5H, ZC3H7B, PPP1R14B, TCF3,
CAPN15, CLPTM1, ZNF703, BTBD2, YBX1, REPIN1, TMEM63B, GANAB, NDOR1, TRAF7, CLASRP, TMEM250, CMTR1, MTA2, UBE2S, TAF15, CTB-50L17.10, USP19, SRRT, MAPKAPK2, ALYREF, PTPA, PRPF8, TBC1D10B, ATP6V0C,
RANGAP1, PSMD3, MAFG, SSRP1, PKN1, CCDC71, NOP9, ILF3, ACIN1, MBD3, MAP2K7, ZNF316, USF2, ZDHHC5, DAZAP1, PLEKHM2, WIZ, SNRNP70, INPPL1, RPS6KA4, SEC16A, H1-10, BCL9L, GRINA, PIEZO1,
MINK1, MEN1, CAPNS1, CBX4, BRD2, SH3BP5L, GTF3C1, AXIN1, MED25, SEC61A1, TBC1D9B, NCLN, ACTN4, SLC1A5, PPP1R9B, AC005943.2, PPAN-P2RY11, DHX38, SLC2A4RG, RPL28, ABL1, CHPF2, NOC2L, BSG, RAB5C,
PCBP1, DLST, SRF, INO80E, ATN1, FURIN, BAX, GIPC1, MAP2K2, SREBF2, GNB1, PTMS, DUS1L, CHMP4B, NEURL4, RBM42, PPP1R12C, ZNF592, MAFK, LARP1, SMARCD1, HNRNPUL2-BSCL2, DAPK3, FAM168B, SMARCD2,
RBM38, PBX2, RPTOR, NFE2L1, PRCC, ATP13A1, SCYL1, USP5, SLC27A4, SRRM2, MAP7D1, FOXC1, CLCN7, UBQLN4, RNF126, CPSF1, CSNK1E, KIAA2013, SLC39A7, AP1B1, TOMM40, RBM15B, POM121C, NUCB1, MXD4,
RAI1, FLII, PRRC2B, MGAT4B, DOT1L, MARK2, DVL3, HNRNPUL2, AKAP8L, UBA1, ZNF628, HMGXB3, CSK, UBALD2, MGRN1, THOP1, SH3GL1, LDB1, E2F1, WDTC1, KLC2, PPAN, TATDN2, BAHD1, SBNO2,
SNAPC4, CHD3, PIK3R2, CDK16, TNPO2, ULK1, CAD, KIFC1, PKD1P1, LMNB1, YKT6, HNRNPAB, ZNF205, ZBTB12, GLYR1, ISY1-RAB43, TFE3, MED15, ABHD17A, RAB1B, NOP14, ARFGAP1, PABPC4, NOP53, CDC42BPB
